Organism: Homo sapiens
Source: Harmonizome dataset DISEASES Text-mining Gene-Disease Association Evidence Scores
Set type: disease
Association: gene-disease associations from automated text-mining of biomedical literature
Measurement: association by text-mining

Genes (10):
- ARSH (arylsulfatase family member H)
- ARSA (arylsulfatase A)
- ARSD (arylsulfatase D)
- ARSL (arylsulfatase L)
- ARSB (arylsulfatase B)
- SGSH (N-sulfoglucosamine sulfohydrolase)
- GALNS (galactosamine (N-acetyl)-6-sulfatase)
- ACO2 (aconitase 2)
- HEXB (hexosaminidase subunit beta)
- CTSD (cathepsin D)

Gene set: mucosulfatidosis
OMIM mapping confirmed by DO. [SN]. (Human Disease Ontology, DOID_0050441)
